# Sec61 translocon complex

Organism: Danio rerio
Source: Gene Ontology annotations
Aspect: cellular component
Evidence codes: IBA biological aspect of ancestor

A translocon complex that contains a core heterotrimer of conserved alpha, beta and gamma subunits, and may contain additional proteins (translocon-associated proteins or TRAPs); in budding yeast the core proteins are Sec61p, Sbh1p, and Sss1p. The Sec61 translocon complex functions in cotranslational and posttranslational translocation events.

Genes annotated directly (1):
- sec61a1b (SEC61 translocon subunit alpha 1b): part of, IBA

Identifier: GO:0005784
Parent terms: is a translocon complex
